Organism: Rattus norvegicus
Source: miEAA, GO Annotations indirect mature

microRNAs (5):
rno-miR-181a-5p, rno-miR-30a-5p, rno-miR-30b-5p, rno-miR-30c-5p, rno-miR-34a-5p

microRNA set: viral process (GO:0016032)
